Organism: Homo sapiens
Source: Enrichr library Cancer Cell Line Encyclopedia
Set type: genes highly expressed in a cancer cell line relative to other lines
Resource: https://portals.broadinstitute.org/ccle/home

Genes (146):
ABCC9, ACTL8, ADORA2A-AS1, AFP, AHSG, AKR1E2, ALPI, AMN, ANKRD40, ANKRD40CL, AP1S3, APOA1, APOA2, APOB, APOC3, APOD, APOE, APOH, AQP11, ARHGAP28, ARL15, BTG4, BTN1A1, C2orf72, C4BPA,
C4BPB, CA13, CATSPERZ, CCDC141, CDH17, CDHR5, CFTR, CHST13, CIDEC, CLCN1, CLCN5, CLIC5, CNTN4, CNTNAP2, COL2A1, COMMD7, CPA2, CYMP, F2, F7, FABP1, FAM131B, FAM151A, FGB, FGFR4,
FGG, FZD5, GLYCTK, GPC3, GPC5, GREB1L, GUCA2A, HNF1A, HNF4A, HSD3B1, IGDCC3, IGFL2, ISX, KAT14, KCNA7, KCNJ8, KLHL35, KRT71, LGALS2, LINC00242, LINC00479, LINC00574, LOC100128893, LOC100288413, LOC100506013,
LOC100507039, LOC100652994, LOC400643, LRP2, LRRN4, LYRM9, MAP6, MEP1A, MOCS1, MYL3, MYL7, NAALAD2, NOX1, NPPB, OIT3, OLR1, PAGE4, PARD6B, PCYT1B, PKDCC, PLA2G12B, POLDIP2, PPP2R1B, PRSS35, PRTG,
PSAPL1, RAMP2, RBP2, RBP4, REG4, RGN, SI, SLC15A1, SLC19A3, SLC1A3, SLC26A8, SLC2A3, SLC2A8, SLC30A2, SLC35B1, SLC39A5, SLC46A1, SLC51B, SLC6A4, SLC7A6, SLC7A7, SLC7A9, SLCO2B1, SMTNL2, SNF8,
SOAT2, SOHLH1, SOX30, SP5, SPATA2, SPINK1, STK31, SULT2A1, TCAM1P, TFEC, TM4SF5, TMEM52B, TPK1, TTR, UGT2A3, VIL1, VMA12, VTN, XK, XKRX, YTHDF1

Gene set: C2BBE1 LARGE INTESTINE
